GO term: polyubiquitinated misfolded protein transport
Species: Macaca mulatta
Database: Gene Ontology annotations
Description: The directed movement of misfolded polyubiquitinated proteins in a cell, including the movement of proteins between specific compartments or structures within a cell.
Identifier: GO:0070845
Synonyms: polyubiquitylated misfolded protein transport
Parent terms: is a misfolded protein transport; is a polyubiquitinated protein transport
Aspect: biological process
Evidence codes: IEA electronic annotation

Genes annotated directly (1):
- HDAC6 (histone deacetylase 6): involved in, IEA
